Organism: Homo sapiens
Source: Enrichr library Rummagene signatures
Set type: gene sets mined from supplementary tables of open-access papers
Resource: https://rummagene.com/

Labelled down (606):
PLEKHN1, PLEKHA5, FERMT1, VXN, ACKR3, FST, IFIT1, WNT2, SLC22A3, GALM, KRT16, SNAI1, PHLDA1, P4HA3, MASP1, PKIA, CLDN14, DPP4, GALNT12, KALRN, CD200, THBD, HPCAL1, FZD8, METAP1D,
SESN2, LDLRAD4, CLCA2, PTK7, CENPF, RENBP, SYT1, KRT33A, LXN, TNFRSF1B, ADM2, SVIL, XAF1, RAB3IL1, CSGALNACT1, KRT18, SULF2, SCD, ARHGEF2, JUN, DCBLD2, PTPRE, MARCKS, CDKN2B, LRRN1,
FOXRED2, ROBO1, PYGM, COL6A6, OSBP2, DTX3L, BUB1, HS3ST1, ADRA2A, FAM162A, ST8SIA4, PXK, PER3, ALDOC, ESM1, CIITA, COL24A1, PSD3, SIPA1L2, IL20RB, PTHLH, WNT10B, SLC2A12, DPYSL3, PSMG4,
PRDM1, PRICKLE1, PSG3, LHX9, SHISA2, SLC4A7, PSPH, ANKZF1, CEP170, MYCLP1, IRF9, GJB2, ARMC9, IL15RA, MMP16, PHGDH, IFIT2, ENPP2, ANKRD37, FOXQ1, NRG1, BRIP1, CYGB, ADAM12, MDK,
SH2D4A, MPP2, STK32B, FHOD3, SERPINB2, RALGDS, LDB2, RGS3, SCRG1, FCRLB, PDCD1LG2, SMYD3, ISLR2, GATA6, ADRA1D, JAG2, CCDC85C, SLC7A5, SLC2A14, FOXP1, MBP, RHOJ, BCL3, GASK1B, LRRC17,
ASNS, SEMA4C, CAMKK1, CRABP2, MCF2, IGF1, TRH, BACH1, DBP, MAFB, ISG15, PER2, MYOCD, P4HA2, CYTIP, VLDLR, PARP9, PDPN, GPR39, MAMLD1, NEK10, CBS, KCNH1, RAB33A, RTP4,
NCKAP5, IFI30, NUPR1, PDK1, HBEGF, SORL1, CPA4, DACT3, PSG8, HYI, CSTA, TTC21A, ALPK2, GRIN2A, ANK2, PSG1, LAMB3, NFE2, CCDC34, SEMA4B, RAB27B, GPNMB, RAD54B, GFPT2, RUNX1T1,
PNCK, SCG2, SLC16A4, LPXN, ST6GALNAC5, PPFIA4, OASL, HELZ2, USP18, SLC6A1, PLCXD2, NLRP1, IRF7, E2F7, CHST1, SLC1A5, RPS6KA5, IFIT1B, LOXL2, FAM20C, CXCL12, PLPPR4, PDGFC, APOLD1, TMEM200A,
IGSF1, FAM167B, CEP250, LIF, CDON, RASSF9, CEACAM7, INSR, MNDA, LACC1, TNFAIP6, RIMS4, DUSP2, CADM1, USP41P, BHLHE41, CELSR1, ABCA1, MCHR1, IL11, IBSP, SLC7A8, IFI44L, FLCN, FABP3,
DDIT4, OAS3, RTKN2, TCEA1, IFI44, FTL, PRNP, KRTAP1-5, GTPBP2, LIPG, AS3MT, PTPRB, KRT9, CGNL1, CDH6, MTHFD2, CPEB1, TCF7, EXTL1, KCND3, TRMT9B, CDKN2A, HLA-DRA, NEFM, ST8SIA1,
CKAP2, PDE11A, PTPRF, PSG6, GNG2, TRIM16, MARCKSL1, PTN, GCKR, RAB20, PSG4, EVI2B, CLDN11, INSIG1, INPP4B, IGFBP1, SCIN, ABLIM1, PSAT1, KRT19, THSD1, SYT7, SHC3, BCAT1, PKP1,
CDH15, TRPC4, CARD10, PTPRH, TFAP2A, ARFGEF3, PARP10, GPER1, KSR1, CEACAM6, PLAU, HOXA4, ERMN, LYPD1, ENO2, PALMD, IFITM1, GPT2, ARHGAP22, UTS2, PLCH2, MYLK, LMO4, WARS1, ENOX1,
TLE3, SLC12A8, AMIGO2, SEMA5A, SLC7A11, B4GALNT3, RNF208, SPX, TUBB3, PKNOX2, TMEM38B, DGLUCY, NTRK1, LMO2, SLITRK6, KCNN4, ADGRG1, PCDH1, TMEM217, CLGN, S100A2, G0S2, PTGFRN, STRA6, PLXNA4,
LRRC15, KCNK15, MOCOS, IFI27L2, PARP14, AFF3, IFI27, SLC2A3, EPSTI1, SPAG4, MLC1, PADI2, MAP3K7CL, SIM2, BEND5, CD74, MMP1, NOX4, CCN5, INKA2, CSF1R, SH3RF2, CBLB, IFIH1, GDF5,
SYNJ2, DOCK10, ESR1, FOLR2, STX3, NCAM2, TMEM144, LBR, MICAL2, CAVIN4, VWA1, ARSI, PFKFB4, CCND2, DDIT3, ALDH1A3, TRIM16L, NECTIN1, LTF, RNF122, LGR4, RELN, GJA1, CDCP1, RRAGD,
KY, STAT1, RGMB, ZNF365, TMEM217B, IFIT3, TP63, BRME1, TENM4, INHBE, CHRNA1, PLEKHF1, SLC9A5, SH2D5, EPHA5, CPN2, FOLR3, CCDC74A, TGFBI, TBX3, GPR146, APLN, RTL9, IFI27L1, GPC6,
ADAMTSL1, GREM1, EVI2A, BBC3, CYTL1, OAS1, HHAT, DLX2, KIF26B, PCK2, HEG1, KRTAP1-3, CALB2, BACH2, CNIH3, ITGA3, SFRP2, CLDN4, KRTAP1-1, ANXA10, CFI, SLC2A5, SEMA3A, GAP43, CCL2,
KIAA1549L, GPRC5B, CSF2RB, CEACAM21, NDNF, MX1, NET1, KRT15, MSC, SAMD12, LRRC32, BPIFB4, DNM1, TNC, XPOT, EIF4EBP1, WNT7B, DLX1, PAPPA2, SOX9, KCNQ5, OSCAR, SLC16A9, CHAC1, GPR68,
SYTL2, FAM20A, TRIOBP, IL6, MAF, KLF11, IGFBP5, APOL6, CTH, ACVR1C, EGF, IER3, DHX58, SERPINE2, NCAPH, CA12, HMCN1, IFI35, CD36, AP3M2, MX2, PARP12, GALNT16, VEGFA, STEAP2,
P4HA1, TMEM131L, THBS2, ZNF667, HOXA3, FRMD5, LRRN4CL, IL18BP, KRTAP1-4, THEMIS2, TRPA1, EPGN, MATN2, ADA, SPP1, HERC6, CHRM2, KCTD4, SLC22A23, OAS2, P2RX6, SERTAD4, NXPH4, EGR2, F3,
CEACAM5, BHLHE40, RARRES1, SLC6A9, SALL2, MANBA, TUBE1, NTNG1, RASEF, NR1D1, COL15A1, ENPP1, ADAMTS6, TMEM158, PYHIN1, PSG9, PCDH19, STRIP2, AMDHD2, KLHDC7B, RASD2, MEST, TGFA, GDNF, ADSS1,
SYBU, MYCL, SLC3A2, ARHGAP28, SDC1, TRIB3, EPHB2, ODAPH, FCRLA, CEACAM1, CLDN1, IFITM3, VDR, CHI3L1, BOC, PLXDC2, LRRC4C, UAP1L1, LAMA4, LARGE1, CFAP69, FGF11, STXBP6, CCDC74B, PIM1,
RFX8, COLEC12, ARRDC3, NR3C2, CD44, PSG7, GJD4, DCLK1, CA9, RIMS3, HGF, CTSS, ITGA2, RGS7, NR1D2, PRAG1, PBX1, BAALC, ADAMTS14, IL1B, KIT, CCKAR, HIVEP1, STX1B, ARL4C,
SLC66A1, ABCC9, NIBAN1, ZMAT4, PAPPA, UNC5B, DDX60, COL10A1, TSLP, LURAP1L, TEF, TUBB2B, CD274, GDF15, CABP1, SYT14, LFNG, CIART, SLC7A14, MYH15, DYSF, FOXD1, OPCML, KRT81, PCSK1,
ANO7, DCHS1, ADAMTS15, ADAMTS5, BMP2, BST2

Set: PMC6344081-elife-40364-supp8.xlsx-PLZF-Si-diff-expressed-gen-Down-Symbol
Study: PMC6344081
